# phasmid socket cell

Organism: Caenorhabditis elegans
Source: Alliance of Genome Resources curated wild-type expression

Hypodermal socket cell of the phasmid sensillum.

Genes expressed here (9):
- snf-12 (Sodium-dependent transporter snf-12): (Nematoda Life Stage, in situ reporter) PMID:21575913
- bus-18 (Lysophosphatidylinositol acyltransferase 10): (Nematoda Life Stage, in situ reporter) PMID:19035336
- F25H8.21 (ncRNA): (Nematoda Life Stage, in situ reporter) PMID:29481869
- aak-2 (5'-AMP-activated protein kinase catalytic subunit alpha-2): (Nematoda Life Stage, in situ reporter) PMID:24516399
- adt-2 (A disintegrin and metalloproteinase with thrombospondin motifs adt-2;Peptidase M12B domain-containing protein): (Nematoda Life Stage, in situ reporter) PMID:21256840
- aakg-5 (CBS domain-containing protein): (Nematoda Life Stage, in situ reporter) PMID:24516399
- aakg-4 (CBS domain-containing protein): (Nematoda Life Stage, in situ reporter) PMID:24516399
- sta-2 (Signal transducer and activator of transcription b): (Nematoda Life Stage, in situ reporter) PMID:21575913
- rcan-1 (Calcipressin-like protein): (Nematoda Life Stage, in situ reporter) PMID:21408209

Further genes annotated to more specific terms (15):
- ahr-1 (Aryl hydrocarbon receptor protein 1)
- alr-1 (Homeobox ARX homolog alr-1)
- daf-6 (SSD domain-containing protein)
- hlh-29 (BHLH domain-containing protein)
- inx-5 (Innexin-5)
- lin-44 (Abnormal cell lineage protein 44)
- lite-1 (High-energy light unresponsive protein 1)
- mab-31 (Male abnormal protein mab-31)
- pnc-1 (nicotinamidase)
- ser-3 (G-protein coupled receptors family 1 profile domain-containing protein)
- trak-1 (HAP1 N-terminal domain-containing protein)
- unc-53 (Adapter protein unc-53;Calponin-homology (CH) domain-containing protein)
- unc-73 (CRAL-TRIO domain-containing protein;DH domain-containing protein;Rho guanine nucleotide exchange factor 26;Triple functional domain protein)
- wrt-5 (Warthog protein 5)
- ztf-16 (Zinc finger protein ztf-16)

Identifier: WBbt:0008410
Parent terms: is a socket cell
Child terms with annotated genes: PHso2R (15); PHso2L (15); PHso1R (15); PHso1L (15)
